Organism: Homo sapiens
Source: Probes & Drugs

Targets (45):
- ABCB11 (ATP binding cassette subfamily B member 11): biochemical pActivity 4.24
- ACE2 (angiotensin converting enzyme 2): biochemical pActivity 4.55
- ADORA3 (adenosine A3 receptor): biochemical pActivity 5.09
- ADRA1B (adrenoceptor alpha 1B): biochemical pActivity 5.54
- ADRA2C (adrenoceptor alpha 2C): biochemical pActivity 5.94
- ADRB1 (adrenoceptor beta 1): biochemical pActivity 5.06
- AVPR2 (arginine vasopressin receptor 2): biochemical pActivity 4.7
- CASR (calcium sensing receptor): positive allosteric modulator, agonist, allosteric modulator; biochemical pActivity 6.6; cellular pActivity 7.4; drug target
- CHRM1 (cholinergic receptor muscarinic 1): biochemical pActivity 4.77
- CHRM3 (cholinergic receptor muscarinic 3): biochemical pActivity 4.85
- CYP2D6 (cytochrome P450 family 2 subfamily D member 6 (gene/pseudogene)): biochemical pActivity 7.3
- DRD2 (dopamine receptor D2): biochemical pActivity 5.44
- DRD3 (dopamine receptor D3): biochemical pActivity 6.12
- FFP: biochemical pActivity 4.36
- FPR1 (formyl peptide receptor 1): cellular pActivity 5.1
- FPR3 (formyl peptide receptor 3): cellular pActivity 5.4
- GHSR (growth hormone secretagogue receptor): biochemical pActivity 5.0
- GLRA1 (glycine receptor alpha 1): cellular pActivity 6.5
- GPR183 (G protein-coupled receptor 183): cellular pActivity 5.44
- GPR35 (G protein-coupled receptor 35): cellular pActivity 5.47
- GPR65 (G protein-coupled receptor 65): cellular pActivity 5.52
- GRM5 (glutamate metabotropic receptor 5): allosteric modulator; biochemical pActivity 4.35
- HRH1 (histamine receptor H1): biochemical pActivity 4.8
- HRH2 (histamine receptor H2): biochemical pActivity 5.58
- HTR1A (5-hydroxytryptamine receptor 1A): biochemical pActivity 5.71
- HTR1D (5-hydroxytryptamine receptor 1D): biochemical pActivity 5.77
- HTR2A (5-hydroxytryptamine receptor 2A): biochemical pActivity 6.08
- HTR2B (5-hydroxytryptamine receptor 2B): biochemical pActivity 7.4
- HTR2C (5-hydroxytryptamine receptor 2C): biochemical pActivity 6.16
- HTR5A (5-hydroxytryptamine receptor 5A): biochemical pActivity 6.01
- HTR6 (5-hydroxytryptamine receptor 6): biochemical pActivity 5.74
- HTR7 (5-hydroxytryptamine receptor 7): biochemical pActivity 6.24
- HTT (huntingtin): biochemical pActivity 4.8
- KCNH2 (potassium voltage-gated channel subfamily H member 2): biochemical pActivity 5.89
- MC3R (melanocortin 3 receptor): biochemical pActivity 4.89
- MLNR (motilin receptor): biochemical pActivity 4.66
- OPRK1 (opioid receptor kappa 1): biochemical pActivity 6.35
- OPRM1 (opioid receptor mu 1): biochemical pActivity 5.72
- REP: biochemical pActivity 5.22
- RORC (RAR related orphan receptor C): biochemical pActivity 4.62
- SIGMAR1 (sigma receptor chaperone 1): biochemical pActivity 7.04
- SLC6A2 (solute carrier family 6 member 2): biochemical pActivity 5.49
- SLC6A3 (solute carrier family 6 member 3): biochemical pActivity 5.19
- SLC6A4 (solute carrier family 6 member 4): biochemical pActivity 5.93
- TMEM97 (transmembrane protein 97): biochemical pActivity 6.41

Compound: CINACALCET
